Relations of Homo sapiens SLC39A3 in MSigDB transcription factor motif sets, through Pathway Commons

SLC39A3 has its expression controlled by EGR1; EGR2; EGR3; MYB; SP1.